DNA-(apurinic or apyrimidinic site) endonuclease activity
Candida parapsilosis CDC317, Gene Ontology annotations

Catalysis of the cleavage of the C-O-P bond in the AP site created when DNA glycosylase removes a damaged base, involved in the DNA base excision repair pathway (BER).

Identifier: GO:0003906
Synonyms: abasic deoxyendoribonuclease activity; AP deoxyendoribonuclease activity; apurinic deoxyendoribonuclease activity; apurinic/apyrimidinic endodeoxyribonuclease activity; apyrimidinic deoxyendoribonuclease activity; deoxyribonuclease (apurinic or apyrimidinic) activity
Parent terms: is a DNA endonuclease activity
Child terms with annotated genes: class I DNA-(apurinic or apyrimidinic site) endonuclease activity (1)
Aspect: molecular function
Evidence codes: IEA electronic annotation

Genes annotated directly (1):
- FPG1 (Fpg1p): enables, IEA

Further genes annotated to more specific terms (1):
- NTG1 (bifunctional N-glycosylase/AP lyase)
